# positive regulation of interleukin-3 production

Organism: Mus musculus
Source: Gene Ontology annotations
Aspect: biological process
Evidence codes: IDA direct assay; IMP mutant phenotype

Any process that activates or increases the frequency, rate, or extent of interleukin-3 production.

Genes annotated directly (3):
- Fcer1a (Fc receptor, IgE, high affinity I, alpha polypeptide): acts upstream of or within, IDA (positively regulates interleukin-3 production) PMID:9000133
- Ighe (Immunoglobulin heavy constant epsilon): acts upstream of or within, IDA (positively regulates interleukin-3 production) PMID:9000133
- Syk (spleen tyrosine kinase): acts upstream of or within, IMP (positively regulates interleukin-3 production) PMID:9000133

Identifier: GO:0032752
Synonyms: positive regulation of IL-3 production; up regulation of interleukin-3 production; up-regulation of interleukin-3 production; upregulation of interleukin-3 production
Parent terms: is a positive regulation of cytokine production; is a regulation of interleukin-3 production
Regulates: positively regulates interleukin-3 production
